Organism: Homo sapiens
Source: Harmonizome dataset GO Biological Process Annotations 2023
Set type: biological process
Association: gene-biological process associations from curated gene annotations
Measurement: association by literature curation

Genes (4):
- NKX2-5 (NK2 homeobox 5)
- DHX36 (DEAH-box helicase 36)
- TGFB2 (transforming growth factor beta 2)
- TBX5 (T-box transcription factor 5)

Set: positive regulation of cardioblast differentiation
Any process that activates or increases the frequency, rate or extent of cardioblast differentiation, the process in which a relatively unspecialized mesodermal cell acquires the specialized structural and/or functional features of a cardioblast. A cardioblast is a cardiac precursor cell. It is a cell that has been committed to a cardiac fate, but will undergo more cell division rather than terminally differentiating. (Gene Ontology, GO_0051891)
Link: http://amigo.geneontology.org/amigo/term/GO_0051891
